ASCL5 (Homo sapiens): relations recorded in curated interaction databases

ASCL5 interacts with H1-2 (IntAct/BioGRID) [PMID 30021884]; H1-5 (IntAct/BioGRID) [PMID 30021884].